platelet-derived growth factor signaling pathway
Rattus norvegicus, Rat Genome Database Pathway Ontology annotations

The PDGF signaling pathway plays an important role in the regulation of cell growth and survival.

Identifier: PW:0000297
Parent terms: is a growth factor signaling pathway; is a signaling pathway pertinent to development
Evidence codes: IMP mutant phenotype; ISO sequence orthology

Genes annotated directly (1):
- Jak2 (Janus kinase 2): IMP PMID:15948243; ISO from PID

Genes annotated directly: ISO from PID (139):
- Nck1 (NCK adaptor protein 1)
- Mapk10 (mitogen activated protein kinase 10)
- Pdgfc (platelet derived growth factor C)
- Abi1 (abl-interactor 1)
- Pla2g4a (phospholipase A2 group 4A)
- Cttn (cortactin)
- Grb10 (growth factor receptor bound protein 10)
- Raf1 (Raf-1 proto-oncogene, serine/threonine kinase)
- Jun (Jun proto-oncogene, AP-1 transcription factor subunit)
- Myocd (myocardin)
- Crk (CRK proto-oncogene, adaptor protein)
- Shb (SH2 domain containing adaptor protein B)
- Wasl (WASP like actin nucleation promoting factor)
- Mapk3 (mitogen activated protein kinase 3)
- Ywhag (tyrosine 3-monooxygenase/tryptophan 5-monooxygenase activation protein, gamma)
- Sphk1 (sphingosine kinase 1)
- Pik3r2 (phosphoinositide-3-kinase regulatory subunit 2)
- Blk (BLK proto-oncogene, Src family tyrosine kinase)
- Ptpn11 (protein tyrosine phosphatase, non-receptor type 11)
- Nras (NRAS proto-oncogene, GTPase)
- Dnm2 (dynamin 2)
- Lck (LCK proto-oncogene, Src family tyrosine kinase)
- Prkca (protein kinase C, alpha)
- Pik3cg (phosphatidylinositol-4,5-bisphosphate 3-kinase, catalytic subunit gamma)
- Pten (phosphatase and tensin homolog)
- S1pr1 (sphingosine-1-phosphate receptor 1)
- Rab4a (RAB4A, member RAS oncogene family)
- Sfn (stratifin)
- Ppp2r1a (protein phosphatase 2 scaffold subunit A alpha)
- Acta2 (actin alpha 2, smooth muscle)
- Cyfip2 (cytoplasmic FMR1 interacting protein 2)
- Arpc2 (actin related protein 2/3 complex, subunit 2)
- Src (SRC proto-oncogene, non-receptor tyrosine kinase)
- Itgav (integrin subunit alpha V)
- Myc (MYC proto-oncogene, bHLH transcription factor)
- Arpc5 (actin related protein 2/3 complex, subunit 5)
- Ppp2r2b (protein phosphatase 2, regulatory subunit B, beta)
- Tagln (transgelin)
- Mapk1 (mitogen activated protein kinase 1)
- Rab5al1 (Rab5a, member RAS oncogene family-like 1)
- Ptpn1 (protein tyrosine phosphatase, non-receptor type 1)
- Stat1 (signal transducer and activator of transcription 1)
- Stat5b (signal transducer and activator of transcription 5B)
- Pin1 (peptidylprolyl cis/trans isomerase, NIMA-interacting 1)
- Fyn (FYN proto-oncogene, Src family tyrosine kinase)
- Ppp2ca (protein phosphatase 2 catalytic subunit alpha)
- Arhgap35 (Rho GTPase activating protein 35)
- Dok1 (docking protein 1)
- Gab1 (GRB2-associated binding protein 1)
- Pik3r1 (phosphoinositide-3-kinase regulatory subunit 1)
- Ifng (interferon gamma)
- Mapk8 (mitogen-activated protein kinase 8)
- Csk (C-terminal Src kinase)
- Arhgdia (Rho GDP dissociation inhibitor alpha)
- Csnk2a1 (casein kinase 2 alpha 1)
- Prkce (protein kinase C, epsilon)
- Eif2ak2 (eukaryotic translation initiation factor 2-alpha kinase 2)
- Jund (JunD proto-oncogene, AP-1 transcription factor subunit)
- Arpc1b (actin related protein 2/3 complex, subunit 1B)
- Eps8 (EGFR pathway substrate 8, signaling adaptor)
- Nherf2 (NHERF family PDZ scaffold protein 2)
- Rhoa (ras homolog family member A)
- Yes1 (YES proto-oncogene 1, Src family tyrosine kinase)
- Pak1 (p21 (RAC1) activated kinase 1)
- Nckap1 (NCK-associated protein 1)
- Map2k2 (mitogen activated protein kinase kinase 2)
- Stat5a (signal transducer and activator of transcription 5A)
- Pdgfra (platelet derived growth factor receptor alpha)
- Wasf2 (WASP family member 2)
- Afdn (afadin, adherens junction formation factor)
- Pik3cb (phosphatidylinositol-4,5-bisphosphate 3-kinase, catalytic subunit beta)
- Actn4 (actinin alpha 4)
- Pik3r5 (phosphoinositide-3-kinase, regulatory subunit 5)
- Pik3r6 (phosphoinositide-3-kinase, regulatory subunit 6)
- Arpc4 (actin related protein 2/3 complex, subunit 4)
- Rap1a (RAP1A, member of RAS oncogene family)
- Crkl (CRK like proto-oncogene, adaptor protein)
- Rac1 (Rac family small GTPase 1)
- Rap1b (RAP1B, member of RAS oncogene family)
- Nherf1 (NHERF family PDZ scaffold protein 1)
- Stat3 (signal transducer and activator of transcription 3)
- Plcg1 (phospholipase C, gamma 1)
- Brk1 (BRICK1 subunit of SCAR/WAVE actin nucleating complex)
- Vav2 (vav guanine nucleotide exchange factor 2)
- Elk1 (ETS transcription factor ELK1)
- Ywhaq (tyrosine 3-monooxygenase/tryptophan 5-monooxygenase activation protein, theta)
- Sla (src-like adaptor)
- Ksr1 (kinase suppressor of ras 1)
- Bcar1 (BCAR1 scaffold protein, Cas family member)
- Rps6ka3 (ribosomal protein S6 kinase A3)
- Shc1 (SHC adaptor protein 1)
- Dock4 (dedicator of cytokinesis 4)
- Mapk9 (mitogen-activated protein kinase 9)
- Map2k4 (mitogen activated protein kinase kinase 4)
- Hras (HRas proto-oncogene, GTPase)
- Hck (HCK proto-oncogene, Src family tyrosine kinase)
- Pag1 (phosphoprotein membrane anchor with glycosphingolipid microdomains 1)
- Actr2 (actin related protein 2)
- Pik3r3 (phosphoinositide-3-kinase regulatory subunit 3)
- Ywhah (tyrosine 3-monooxygenase/tryptophan 5-monooxygenase activation protein, eta)
- Map2k1 (mitogen activated protein kinase kinase 1)
- Actr3 (actin related protein 3)
- Nck2 (NCK adaptor protein 2)
- Ptprj (protein tyrosine phosphatase, receptor type, J)
- Ywhaz (tyrosine 3-monooxygenase/tryptophan 5-monooxygenase activation protein, zeta)
- Sos1 (SOS Ras/Rac guanine nucleotide exchange factor 1)
- Rasa1 (RAS p21 protein activator 1)
- Prkcd (protein kinase C, delta)
- Fos (Fos proto-oncogene, AP-1 transcription factor subunit)
- Arap1 (ArfGAP with RhoGAP domain, ankyrin repeat and PH domain 1)
- Pdgfrb (platelet derived growth factor receptor beta)
- Sipa1 (signal-induced proliferation-associated 1)
- Fgr (FGR proto-oncogene, Src family tyrosine kinase)
- Pdgfb (platelet derived growth factor subunit B)
- Itgb3 (integrin subunit beta 3)
- Braf (B-Raf proto-oncogene, serine/threonine kinase)
- Grb2 (growth factor receptor bound protein 2)
- Map2k7 (mitogen activated protein kinase kinase 7)
- Arpc3 (actin related protein 2/3 complex, subunit 3)
- Shf (Src homology 2 domain containing F)
- Baiap2 (BAR/IMD domain containing adaptor protein 2)
- Pik3cd (phosphatidylinositol-4,5-bisphosphate 3-kinase, catalytic subunit delta)
- Usp6nl (USP6 N-terminal like)
- Cav3 (caveolin 3)
- Pik3ca (phosphatidylinositol-4,5-bisphosphate 3-kinase, catalytic subunit alpha)
- Cbl (Cbl proto-oncogene)
- Srf (serum response factor)
- Ywhae (tyrosine 3-monooxygenase/tryptophan 5-monooxygenase activation protein, epsilon)
- Rab5a (RAB5A, member RAS oncogene family)
- Lrp1 (LDL receptor related protein 1)
- Iqgap1 (IQ motif containing GTPase activating protein 1)
- Ywhab (tyrosine 3-monooxygenase/tryptophan 5-monooxygenase activation protein, beta)
- Jak1 (Janus kinase 1)
- Lyn (LYN proto-oncogene, Src family tyrosine kinase)
- Pdgfa (platelet derived growth factor subunit A)
- Rapgef1 (Rap guanine nucleotide exchange factor 1)
- Pdgfd (platelet derived growth factor D)
- Cav1 (caveolin 1)
- Abl1 (ABL proto-oncogene 1, non-receptor tyrosine kinase)
